Organism: Homo sapiens
Source: Enrichr library Rare Diseases AutoRIF ARCHS4 Predictions
Set type: genes associated with a disease
Resource: https://amp.pharm.mssm.edu/geneshot/

Genes (200):
TPPP, TCP11L2, FKBP8, DENND5A, CAMK2A, ANKRD44, FBXO7, WNK1, TMEM154, PPM1A, WDTC1, NLRC4, GRIN1, KIF5A, SSH2, THRA, MBNL3, CSF2RB, DOCK2, HCN2, FOXO3, STEAP4, CPPED1, DMTN, MEFV,
BCL6, TREML4, TRIM58, UTRN, PCNX1, SYNE1, RNF10, RNF213, ITPK1, NDRG2, WIPF1, GAS7, NIN, STK4, TLR1, GOLGA5P1, FRY, ADGRE3, LGI3, DOCK8, VPS13C, ZER1, MYO1F, SEC14L1, DOCK11,
AC013264.1, SPTBN4, DOCK5, THEMIS2, HSPE1P18, PPP2R5B, ATP6V1B2, CPLX2, MBP, ADIPOR1, CHST15, BLTP1, STRADB, IQGAP1, DENND3, TNFRSF10C, NAMPT, PPP1R9B, TLR2, SAMD9, AP000769.1, PLXNC1, XPO6, SLC6A17, FAIM2,
MTND5P24, SLC45A4, FAM168A, SNAP25, KDM7A, RNF149, FBXL5, SPATA20P1, ATP6V0A1, SMCHD1, SIRPA, FGL2, LMTK1, SLC17A7, RASSF2, SIK3, KCNS1, MXI1, RESF1, PI4KA, NIBAN1, NCDN, PREX1, ITM2B, EHBP1L1,
EPB41, JAML, CLEC7A, NCOA4, DLG4, MNDA, GCA, STX1B, TUBB4A, TRANK1, NCF2, SMAP2, SORL1, PRKCB, FCGR1BP, OPTN, OGFRL1, VNN2, NACC2, PACSIN1, SNCA, TENT5C, CAMKK2, PPP3R1, TLR6,
LRRK2, CFLAR, IQSEC1, IL17RA, CAMTA2, P2RY13, DYSF, UBR2, TLR8, MEGF9, MARF1, LYST, CR1, TNK2, CLSTN3, PICALM, ARHGAP26, DDX60L, PHYHIP, WBP2, MARCHF8, WDFY3, USP15, RIPOR2, GVINP1,
FOXO4, SLC12A6, CEACAM3, KAT2B, ARAP1, DNM1, IGF2R, MAPK8IP3, WDR26, YPEL3, MTURN, LYN, MXD1, DNAJB2, FYB1, CTSS, ABCA2, SLC25A37, KIAA0513, RIOK3, GLT1D1, PARP14, SYN1, MKRN1, FPR2,
TECPR2, PTPRJ, MAP3K10, ATM, LYNX1, DCAF12, AGAP2, TOLLIP, RNF11, DGKZ, HERC1, CARNS1, PADI2, TLN1, KCNJ9, YOD1, ACSL1, TLR4, MTMR10, NADK, TOM1L2, IDS, BNIP3L, AKAP13, PTPRC

Gene set: Parkinson disease 9
